# NDRG4

Organism: Homo sapiens
Source: miEAA, NPInter mature

microRNAs (97):
- hsa-miR-548p
- hsa-miR-199a-3p
- hsa-miR-449a
- hsa-miR-3147
- hsa-miR-3122
- hsa-miR-7-1-3p
- hsa-miR-181c-3p
- hsa-miR-132-3p
- hsa-miR-181d-5p
- hsa-miR-875-3p
- hsa-miR-4254
- hsa-miR-30b-3p
- hsa-miR-374a-3p
- hsa-miR-3125
- hsa-miR-26b-3p
- hsa-miR-181a-3p
- hsa-miR-410-3p
- hsa-miR-130a-3p
- hsa-miR-4302
- hsa-miR-1225-3p
- hsa-miR-1226-3p
- hsa-miR-491-3p
- hsa-miR-452-3p
- hsa-miR-1299
- hsa-miR-936
- hsa-miR-1247-5p
- hsa-miR-1911-3p
- hsa-miR-4298
- hsa-miR-130b-3p
- hsa-miR-1302
- hsa-miR-374b-3p
- hsa-miR-4261
- hsa-miR-144-3p
- hsa-miR-210-3p
- hsa-miR-421
- hsa-miR-3118
- hsa-miR-634
- hsa-miR-3171
- hsa-miR-1255a
- hsa-miR-195-3p
- hsa-miR-2113
- hsa-miR-449b-3p
- hsa-miR-181b-5p
- hsa-miR-548v
- hsa-miR-4296
- hsa-miR-675-3p
- hsa-miR-619-3p
- hsa-miR-622
- hsa-miR-3202
- hsa-miR-190b-5p
- hsa-miR-1253
- hsa-miR-199b-3p
- hsa-miR-139-3p
- hsa-miR-3154
- hsa-miR-24-2-5p
- hsa-miR-3120-3p
- hsa-miR-4311
- hsa-miR-212-3p
- hsa-miR-4279
- hsa-miR-4262
- hsa-miR-23b-3p
- hsa-miR-23a-3p
- hsa-miR-4258
- hsa-miR-29b-2-5p
- hsa-miR-423-3p
- hsa-miR-107
- hsa-miR-103a-2-5p
- hsa-miR-1324
- hsa-miR-28-3p
- hsa-miR-3121-3p
- hsa-miR-101-3p
- hsa-miR-190a-5p
- hsa-miR-495-3p
- hsa-miR-7-2-3p
- hsa-miR-568
- hsa-miR-3145-3p
- hsa-miR-93-3p
- hsa-miR-29a-3p
- hsa-miR-762
- hsa-miR-637
- hsa-miR-3169
- hsa-miR-4322
- hsa-miR-16-1-3p
- hsa-miR-23c
- hsa-miR-545-3p
- hsa-miR-484
- hsa-miR-1184
- hsa-miR-4265
- hsa-miR-711
- hsa-miR-877-3p
- hsa-miR-34c-3p
- hsa-miR-4259
- hsa-miR-147b-3p
- hsa-miR-34a-3p
- hsa-miR-874-3p
- hsa-miR-3155a
- hsa-miR-3065-3p
